Organism: Pseudomonas aeruginosa PAO1
Source: Gene Ontology annotations
Aspect: molecular function
Evidence codes: IEA electronic annotation

Genes annotated directly (2):
- PA4822 (hypothetical protein): enables, IEA
- PA5473 (hypothetical protein): enables, IEA

GO term: sodium:phosphate symporter activity
Enables the transfer of a solute or solutes from one side of a membrane to the other according to the reaction: Na+(out) + phosphate(out) = Na+(in) + phosphate(in).
Identifier: GO:0005436
Synonyms: sodium/phosphate symporter activity
Parent terms: is a phosphate transmembrane transporter activity; is a solute:sodium symporter activity
